# p-Hydroxyphenethyl trans-ferulate

Organism: Homo sapiens
Source: Probes & Drugs

Targets (11):
- CA9 (carbonic anhydrase 9): biochemical pActivity 6.09
- CA13 (carbonic anhydrase 13): biochemical pActivity 6.03
- HTR7 (5-hydroxytryptamine receptor 7): cellular pActivity 4.32
- CA6 (carbonic anhydrase 6): biochemical pActivity 6.11
- CA14 (carbonic anhydrase 14): biochemical pActivity 6.14
- MET (MET proto-oncogene, receptor tyrosine kinase): biochemical pActivity 4.89
- CA7 (carbonic anhydrase 7): biochemical pActivity 6.21
- CA5A (carbonic anhydrase 5A): biochemical pActivity 6.09
- CA4 (carbonic anhydrase 4): biochemical pActivity 4.36
- CA12 (carbonic anhydrase 12): biochemical pActivity 5.07
- CA5B (carbonic anhydrase 5B): biochemical pActivity 6.17
